# Germ Cell Ovary Human

Organism: Homo sapiens
Source: Enrichr library CellMarker 2024
Set type: marker genes of a cell type
Resource: http://bio-bigdata.hrbmu.edu.cn/CellMarker/

Genes (10):
- BMP15 (bone morphogenetic protein 15)
- CTDSPL (CTD small phosphatase like)
- DAZL (deleted in azoospermia like)
- DDX4 (DEAD-box helicase 4)
- GDF9 (growth differentiation factor 9)
- NLRP5 (NLR family pyrin domain containing 5)
- POU5F1 (POU class 5 homeobox 1)
- SALL4 (spalt like transcription factor 4)
- ZAR1 (zygote arrest 1)
- ZP4 (zona pellucida glycoprotein 4)
